Organism: Escherichia coli K-12
Source: Gene Ontology annotations
Aspect: cellular component
Evidence codes: IPI physical interaction

Genes annotated directly (3):
- dnaA: part of, IPI PMID:28168278
- dnaN (beta sliding clamp): part of, IPI PMID:28168278
- hda: part of, IPI PMID:28168278

Further genes annotated to more specific terms (2):
- dps (DNA protection during starvation protein)
- rplB (50S ribosomal subunit protein L2)

GO term: replication inhibiting complex
A protein complex that inhibits multiple events of replication initiation during one replication cycle.
Identifier: GO:1990078
Parent terms: is a protein-containing complex; part of replisome
Child terms with annotated genes: DnaA-L2 complex (2); DnaA-Dps complex (2); Hda-beta clamp complex (2)
